Organism: Caenorhabditis elegans
Source: Alliance of Genome Resources disease annotations
Evidence codes: IEA electronic annotation

Associated genes (2):
- unc-22 (Twitchin;non-specific serine/threonine protein kinase): implicated via orthology, IEA based on TTN (Hsa)
- igdb-2 (Ig-like and fibronectin type-III domain-containing protein 2): implicated via orthology, IEA based on TTN (Hsa)

Disease: myofibrillar myopathy 9
A myofibrillar myopathy characterized by adult onset of slowly progressive muscle weakness involving the diaphragm and resulting in respiratory insufficiency that has material basis in heterozygous mutation in the TTN gene on chromosome 2q31.
Identifier: DOID:0111188
Synonyms: distal myopathy with early respiratory failure, autosomal dominant; Edstrom Myopathy; hereditary inclusion body myopathy with early respiratory failure; Hereditary Myopathy with Early Respiratory Failure; HIBM-ERF; HMERF
Parent terms: is a myofibrillar myopathy; is a respiratory failure; is a distal myopathy
